ZNF418 (zinc finger protein 418)
Homo sapiens, ChEA3 tissue library, cervix

Content: genes co-expressed with the factor in samples of this tissue

Co-expressed genes (300):
GPR27, HMGN2P3, KRTCAP3, TTPAL, AC009237.8, SHANK2, DSCAM, NSG1, CIART, AC098614.2, RP11-805F19.4, NAP1L1P1, CRB3, KRT8P18, DMGDH, PMCHL2, AL354828.2, AC145141.1, KNG1, GRB14, PDE1B, ZNF440, CRCP, DYNC2LI1, BDKRB1,
RP11-262D11.2, ATP12A, NRROS, ZNF432, PPIAP13, HNRNPA1P43, RP1-140J1.4, RAC1P4, LRRC37A5P, AC126365.1, RBMXP2, SPTSSB, MYH13, ZFP2, NBEAP1, HNRNPABP1, LRRC43, AC068044.1, COL9A1, GLYATL2, CH17-125A10.1, SNX18P14, OR7E21P, ZIC4, FAM197Y2,
MYH4, KRTAP5-4, EEF1A1P5, KRT8P24, SUN3, MCHR2, KRT18P51, CCDC60, RP11-417N10.5, HAVCR1, RP11-553P9.1, TMC1, AC006486.9, FAM180A, RGS11, SLC39A5, LAMB4, LGALS14, GFRA1, CTD-2349B8.1, ZNF461, PYCARD, EXD1, RASL10A, RP11-756P10.3,
SNX18P12, ZNF83, RELN, NEURL3, UGT2A1, NOXO1, RAMP3, TLR7, MAGEB10, NRL, TEKT3, GOLGA2P9, SUCLG2P4, NOTO, GPR4, ABCC13, WFDC11, GDF5-AS1, OTUD6A, PRORY, RNF223, CCDC144NL, FSD1, RP11-302B13.1, CYCSP35,
FREM2, TTLL10, BCAS1, SKA2P1, TUBA5P, AC138517.6, RP11-542C16.2, INSL3, PCP4, SLC13A3, SRP72P2, IQCN, GFRAL, BHMT, LLNLF-173C4.1, RP11-457M11.6, XXBAC-BCX105G6.12, CTB-50L17.14, CNTNAP2, DTNA, SNAP29, PPP1R14BP2, P2RX2, ZNF257, ZNF829,
RPL12P42, AIRIM, DCC, ZNF439, RAB36, C1orf50, TMEM86A, RPS11P6, RP11-74M13.4, GP2, RNF180, C6orf141, LRRTM4, COL28A1, CFAP299, CLCN3P1, RP11-648O15.1, NPM1P27, CTC-429P9.4, KRT8P11, EPHA10, RP11-153M7.3, CHMP4C, KANK3, TRIM69,
UGDH, LANCL2, RP4-673D20.3, SLC30A8, RP3-499B10.3, CFAP251, CELP, POU5F1B, SPATS2L, ILDR1, GRAMD4P3, SLC19A3, LRMDA, SHH, VSIG1, THNSL1, PLA2G4D, NPAP1P2, AK7, RP11-231P20.6, AC027612.3, AC004076.7, DNM1P46, ZNF875, GUSBP5,
COX18, HERC2P5, PCDHB16, CLUL1, GSDMC, RASSF6, PPP2R3A, TAF8, SERTAD3, HERC2P8, TFF1, GAL3ST4, SMIM22, GNRHR2, ZNF726, CORO2A, TSPAN19, CEP112, CLN8, ZNF114, SNX29P2, HNRNPA1L3, TBXA2R, PLEKHB1, GNGT1,
HMGB1P1, RPL26P19, ILKAP, ZNF677, ZFP1, RP11-58E21.1, SVIP, HSPA1L, NLGN4Y, TBX2, PTPN7, ZNF540, C10orf67, FANCD2OS, IL17RE, FTH1P2, TAPBPL, TMEM106B, ZNF99, BCORP1, PANO1, SULT2A1, POPDC1, MRO, PLPPR3,
GREB1, AC074019.2, RPL21P122, SULT2B1, ADCY1, AC092933.4, OLA1P2, RSPH3, RP11-229P13.2, CCBE1, UGT1A1, PPM1D, TSPAN5, APBA2, ZNF487, DBR1, C2, HMGB1P39, POLN, IDI2, SLC36A2, B3GALT1, SLC6A11, LY6G5C, KIAA0408,
LMOD3, MTND1P10, CTB-134H23.3, CPAMD8, POLR2J4, PADI4, RPSAP46, APPBP2, EIF1AY, RP11-274B21.12, HYLS1, NOS2P3, AC136289.1, KCNH6, WDR17, CCL16, RP11-483K5.2, IFT22, CDC5L, AC000089.3, FCF1, TRIM37, GINM1, KCNMB2, HID1,
SEPTIN14, CTC-559E9.6, UBE2SP2, DZANK1, WDR93, ZNF492, ARL5C, IFT57, PPM1F, SHROOM2, CACNG4, TRIM61, CHRNA3, BCAS4, ZNF101, BEST3, SYT5, GTPBP10, AC004953.1, HOXC5, AGXT, PERM1, PPP1R13B, RAB25, DEPDC4
